diencephalon
Mus musculus (genes given as human orthologs), Harmonizome dataset Allen Brain Atlas Adult Mouse Brain Tissue Gene Expression Profiles

The posterior subdivision of the forebrain. (BRENDA Tissue and Enzyme Source Ontology, BTO_0000342)

Set type: tissue
Association: gene-tissue associations by differential expression of gene across tissues
Measurement: gene expression by in situ hybridization

High expression (28):
GJC1, ABHD12B, RAMP3, IFNB1, GPR151, LEF1, SYT9, ADARB2, SOCS6, LRTM2, PLEKHG1, ERO1B, DDAH1, TNNT1, IRAG1, NUP37, PEAK1, FHDC1, GSS, ADAMTS19, PTPN3, KCNC2, EXTL3, MB21D2, RAB37,
SAMD5, TLN2, KRT31

Low expression (61):
- FOXA3 (forkhead box A3)
- SLC12A1 (solute carrier family 12 member 1)
- STK17B (serine/threonine kinase 17b)
- SLC2A9 (solute carrier family 2 member 9)
- DSCAM (DS cell adhesion molecule)
- CCL1 (C-C motif chemokine ligand 1)
- PON3 (paraoxonase 3)
- PGR (progesterone receptor)
- MED9 (mediator complex subunit 9)
- GOLGA4 (golgin A4)
- TMBIM4 (transmembrane BAX inhibitor motif containing 4)
- SLC13A1 (solute carrier family 13 member 1)
- PLA2G2D (phospholipase A2 group IID)
- GRXCR2 (glutaredoxin and cysteine rich domain containing 2)
- ALPK2 (alpha kinase 2)
- ASB2 (ankyrin repeat and SOCS box containing 2)
- EGLN3 (egl-9 family hypoxia inducible factor 3)
- CYTIP (cytohesin 1 interacting protein)
- ZNF595 (zinc finger protein 595)
- GP9 (glycoprotein IX platelet)
- SAMD3 (sterile alpha motif domain containing 3)
- HSCB (HscB mitochondrial iron-sulfur cluster cochaperone)
- FGF4 (fibroblast growth factor 4)
- RAD51C (RAD51 paralog C)
- GIPC2 (GIPC PDZ domain containing family member 2)
- PSMA8 (proteasome 20S subunit alpha 8)
- PKD1L3 (polycystin 1 like 3, transient receptor potential channel interacting)
- TATDN3 (TatD DNase domain containing 3)
- TGM6 (transglutaminase 6)
- SCN9A (sodium voltage-gated channel alpha subunit 9)
- ZNF394 (zinc finger protein 394)
- LCN6 (lipocalin 6)
- CACNG1 (calcium voltage-gated channel auxiliary subunit gamma 1)
- SLC17A4 (solute carrier family 17 member 4)
- CA1 (carbonic anhydrase 1)
- HSD3B1 (hydroxy-delta-5-steroid dehydrogenase, 3 beta- and steroid delta-isomerase 1)
- LIPH (lipase H)
- BEST2 (bestrophin 2)
- MEI1 (meiotic double-stranded break formation protein 1)
- CD22 (CD22 molecule)
- CLCA4 (chloride channel accessory 4)
- OTX1 (orthodenticle homeobox 1)
- PTPN18 (protein tyrosine phosphatase non-receptor type 18)
- ABCB7 (ATP binding cassette subfamily B member 7)
- SMYD1 (SET and MYND domain containing 1)
- AKR1C3 (aldo-keto reductase family 1 member C3)
- SPMIP9 (sperm microtubule inner protein 9)
- ABCC6 (ATP binding cassette subfamily C member 6)
- CALR3 (calreticulin 3)
- PEX11G (peroxisomal biogenesis factor 11 gamma)
- MIS18BP1 (MIS18 binding protein 1)
- BAIAP2L2 (BAR/IMD domain containing adaptor protein 2 like 2)
- ALKBH4 (alkB homolog 4, lysine demethylase)
- ZBTB14 (zinc finger and BTB domain containing 14)
- ZFP82 (ZFP82 zinc finger protein)
- LOXL4 (lysyl oxidase like 4)
- C12orf71 (chromosome 12 open reading frame 71)
- MED22 (mediator complex subunit 22)
- IL1A (interleukin 1 alpha)
- ARHGAP5 (Rho GTPase activating protein 5)
- TFF3 (trefoil factor 3)
